Organism: Mus musculus
Source: Gene Ontology annotations
Aspect: biological process
Evidence codes: IEA electronic annotation; ISO sequence orthology; ISS sequence or structural similarity

Genes annotated directly (3):
- Clu (clusterin): involved in, ISS; IEA; ISO
- F12 (coagulation factor XII (Hageman factor)): involved in, IEA; ISO
- Hdac6 (histone deacetylase 6): involved in, IEA; ISO

Further genes annotated to more specific terms (20):
Akirin2, Atxn3, Cav1, Cul3, Derl1, Dnajb12, Dnajb14, Dnajc18, Klhl15, Ncoa3, Rara, Rnf126, Rxra, Sdf2l1, Stub1, Ube2w, Ubr4, Ubr5, Ufd1, Vcp

GO term: response to misfolded protein
Any process that results in a change in state or activity of a cell or an organism (in terms of movement, secretion, enzyme production, gene expression, etc.) as a result of a misfolded protein stimulus.
Identifier: GO:0051788
Parent terms: is a response to topologically incorrect protein
Child terms with annotated genes: cellular response to misfolded protein (21)
